Organism: Danio rerio
Source: FishEnrichr library Phenotype GeneRIF Predicted zscore
Set type: genes predicted for the term from their co-expression with genes already linked to it

Genes (94):
- pax9 (paired box 9)
- wls (Wnt ligand secretion mediator)
- tfap2a (transcription factor AP-2 alpha)
- lamb1a (laminin subunit beta 1a)
- ephb4b (eph receptor B4b)
- isl2a (ISL LIM homeobox 2a)
- slit3 (slit homolog 3 (Drosophila))
- ajuba (ajuba LIM protein)
- angptl2b (angiopoietin like 2b)
- wnt5b (wingless-type MMTV integration site family, member 5b)
- thbs4b (thrombospondin 4b)
- hoxd4a (homeobox D4a)
- itga8 (integrin subunit alpha 8)
- gli2a (GLI family zinc finger 2a)
- prdm5 (PR domain containing 5)
- col1a1a (collagen, type I, alpha 1a)
- fbn3 (fibrillin 3)
- hes1 (hes family bHLH transcription factor 1)
- net1 (neuroepithelial cell transforming 1)
- fbln1 (fibulin 1)
- klf6a (KLF transcription factor 6a)
- lum (lumican)
- gbx2 (gastrulation brain homeobox 2)
- disp1 (dispatched RND transporter family member 1)
- sox5 (SRY-box transcription factor 5)
- mmp14b (matrix metallopeptidase 14b (membrane-inserted))
- bhlha9 (basic helix-loop-helix family, member a9)
- plod1a (procollagen-lysine, 2-oxoglutarate 5-dioxygenase 1a)
- notch3 (notch receptor 3)
- pcdh18b (protocadherin 18b)
- fgfr2 (fibroblast growth factor receptor 2)
- frem3 (Fras1 related extracellular matrix 3)
- fgfr1a (fibroblast growth factor receptor 1a)
- cfl1l (cofilin 1 (non-muscle), like)
- vwa2 (von Willebrand factor A domain containing 2)
- lfng (LFNG O-fucosylpeptide 3-beta-N-acetylglucosaminyltransferase)
- mmp11a (matrix metallopeptidase 11a)
- mmp2 (matrix metallopeptidase 2)
- cxcl12b (C-X-C motif chemokine ligand 12b)
- creb3l2 (cAMP responsive element binding protein 3 like 2)
- sp9 (sp9 transcription factor)
- adgra2 (adhesion G protein-coupled receptor A2)
- boc (BOC cell adhesion associated, oncogene regulated)
- foxc1b (forkhead box C1b)
- cnn2 (calponin 2)
- hapln1a (hyaluronan and proteoglycan link protein 1a)
- dlx5a (distal-less homeobox 5a)
- and2 (actinodin2)
- vap (vascular associated protein)
- barx1 (BARX homeobox 1)
- col18a1a (collagen type XVIII alpha 1 chain a)
- dlx3b (distal-less homeobox 3b)
- sfrp2 (secreted frizzled-related protein 2)
- znf503 (zinc finger protein 503)
- cdon (cell adhesion associated, oncogene regulated)
- kremen1 (kringle containing transmembrane protein 1)
- lama5 (laminin subunit alpha 5)
- hmcn2 (hemicentin 2)
- dlx1a (distal-less homeobox 1a)
- fgf10a (fibroblast growth factor 10a)
- fzd2 (frizzled class receptor 2)
- mdka (midkine a)
- yap1 (Yes1 associated transcriptional regulator)
- mmp14a (matrix metallopeptidase 14a (membrane-inserted))
- sox9a (SRY-box transcription factor 9a)
- adgrg6 (adhesion G protein-coupled receptor G6)
- bmp2a (bone morphogenetic protein 2a)
- dlx2a (distal-less homeobox 2a)
- gpc4 (glypican 4)
- col4a6 (collagen, type IV, alpha 6)
- ptch2 (patched 2)
- lmx1ba (LIM homeobox transcription factor 1, beta a)
- and1 (actinodin1)
- cemip2 (cell migration inducing hyaluronidase 2)
- epha4a (eph receptor A4a)
- pdgfra (platelet-derived growth factor receptor, alpha polypeptide)
- sparc (secreted protein, acidic, cysteine-rich (osteonectin))
- jam3b (junctional adhesion molecule 3b)
- egfl6 (EGF like domain multiple 6)
- col1a1b (collagen, type I, alpha 1b)
- cyp26b1 (cytochrome P450 family 26 subfamily B member 1)
- atp1a1a.2 (ATPase Na+/K+ transporting subunit alpha 1a, tandem duplicate 2)
- ackr3b (atypical chemokine receptor 3b)
- smad1 (SMAD family member 1)
- col12a1b (collagen, type XII, alpha 1b)
- fras1 (Fraser extracellular matrix complex subunit 1)
- fzd7a (frizzled class receptor 7a)
- col4a5 (collagen type IV alpha 5 chain)
- meis1b (Meis homeobox 1 b)
- frem2a (FRAS1 related extracellular matrix 2a)
- twist3 (twist3)
- fgf3 (fibroblast growth factor 3)
- tbx2b (T-box transcription factor 2b)
- gli2b (GLI family zinc finger 2b)

Gene list: paired fin
